Organism: Homo sapiens
Source: ChEA3 tissue library, ovary
Content: genes co-expressed with the factor in samples of this tissue

Co-expressed genes (300):
ASPM NUP58 PBX3 TPR NUP153 CKAP2 CENPE CNOT1 WDHD1 CEP170 ZNF280C TOP2B ROCK1 SMC3 ANLN CENPF BORA QSER1 U2SURP FBXO30 KTN1 KIF18A CCDC18 ARHGAP11A CEP295
BRCA2 LIN9 CSE1L RB1 SASS6 ATAD2 OTUD4 JMJD1C ZNF804A KIF20B OBI1 PDCD6IP ABCE1 KIF14 BMS1 RANBP2 AQR HSPH1 SMC4 COPB1 KIF2A FBXO5 ROCK2 UTP20 ERBIN
KIF11 MTDH CPAP GOLGA4 RANBP9 ZFC3H1 MED13 PRKDC MND1 TOPBP1 ANAPC1 PLCB4 TPP2 SUZ12 NUF2 PAPOLA CLSPN DIAPH3 KNL1 CEBPZ TRAJ22 STIL ZC3H7A DIS3 MIS18BP1
TOP2A BMS1P12 SMC2 CKAP5 ASAP1 MTBP RBL1 VPS13A KPNA3 HEATR1 PKN2 THOC2 ARL13B SKA3 MYBL1 NIN VAMP7 RAP1A GTF2H2C_2 CHD1 SLMAP LSM12P1 CDC7 NCAPG PDS5A
LIM2 RP11-564D11.3 EIF3A OR7A10 YES1 RP11-15J10.1 SYNCRIP NAF1 PPP1CC PRRC2C RP11-578C11.2 CCDC88A ATG3 CRY1 SRSF10 POLE2 FKBP6 UACA RBM26 CEP55 BLTP3B EIF5A2 CDC27 KRTAP15-1 USP48
PTPN12 UBE2G1 HMMR BSPH1 TRBV25OR9-2 RP11-170L3.6 PTPN11 SMARCAD1 SCYL2 XPO4 CYP2A13 GGH MSH2 DDX46 B4GALT6 NUP107 ATP11C ERCC6L DDX1 AP1G1 SBNO1 TTK DEFB122 CEP135 RP11-454P7.1
RNGTT RP11-241F15.1 CUL3 OR4P1P HTATSF1 RESP18 WDR26 SCLT1 PIK3R4 RUMY4 CEP152 KIF15 RIOX2 AC005488.11 TRDJ2 MAP7D3 THOC1 LARP4 SACS LRRCC1 ASCC3 LEO1 TRAV12-1 CIP2A HAT1
ARCN1 RAD50 FNDC8 TGS1 IPO11 PSPC1 EXOC5 ARFGEF1 DDIAS BTBD1 TRIP12 TERF1 IBTK RUMY3 NOL8 RP13-228J13.5 OR8H2 PROSER1 DNAJC21 DEFT1P DZIP3 CDC42BPA ZC3H11A TAF5 ABI2
CTD-2021K4.1 CNTD1 DPP8 DST ZNF859P CLASP2 WASHC2A DESI2 ZNF519P3 RP4-576H24.2 PHF6 ZKSCAN2 UBQLN1 RAD21 WDR36 FANCM RPL23AP53 EEA1 DNAJC13 CCNA2 BBS7 KIAA0753 LINC00328-2P CHAMP1 INO80
CELA1 SUPT20H GOPC KIR2DL3 BTAF1 HAUS6 PDS5B XPA RP11-585F1.6 POM121L2 RMP64 F8A1 NAA15 SCML2 RP11-955H22.2 PSIP1 MSH3 ITSN2 CBX1 GS1-388B5.3 TRAPPC8 SMCHD1 CT476828.11 CT476828.22 ST13
SGO1 WAPL POLR3B MTCYBP3 SEC24B BOD1L1 TCERG1 RP11-728K20.1 RP11-107C16.2 OR8G3 KIF3A TPX2 SPMIP4 OR8G2P GTF2H2B CEP290 PANX3 CEP170P1 OR4A13P PPID RFC1 TJP1 NRIP1 OR4C48P ATRX
IPO7 USP7 WDR76 USP45 SLK RPAP3 TRPC6P1 POGLUT3 OR7E1P FBXW11 DRD3 ERCC6L2 LRPPRC AKAP11 DHX40 PDE6H OR6C65 STAG1 OSBPL8 SRFBP1 PICALM TASOR2 ITGB1BP2 TOM1L1 OR1F2P

Transcription factor: AHCTF1 (AT-hook containing transcription factor 1)
